Glucosylceramide (d18:1/26:1(17Z))
Homo sapiens, Harmonizome dataset HMDB Metabolites of Enzymes

Link: http://www.hmdb.ca/metabolites/HMDB04976
Set type: metabolite
Association: protein-metabolite associations by manual literature curation
Measurement: association by literature curation

Genes (60):
- PIGH (phosphatidylinositol glycan anchor biosynthesis class H)
- CERT1 (ceramide transporter 1)
- PIGF (phosphatidylinositol glycan anchor biosynthesis class F)
- SMPD2 (sphingomyelin phosphodiesterase 2)
- GLTPD2 (glycolipid transfer protein domain containing 2)
- ACER1 (alkaline ceramidase 1)
- GLTP (glycolipid transfer protein)
- LBP (lipopolysaccharide binding protein)
- PIGV (phosphatidylinositol glycan anchor biosynthesis class V)
- ASAH1 (N-acylsphingosine amidohydrolase 1)
- PIGG (phosphatidylinositol glycan anchor biosynthesis class G (EMM blood group))
- B3GNT5 (UDP-GlcNAc:betaGal beta-1,3-N-acetylglucosaminyltransferase 5)
- PLEKHA8 (pleckstrin homology domain containing A8)
- ASAH2 (N-acylsphingosine amidohydrolase 2)
- CD1D (CD1d molecule)
- ASAH2B (N-acylsphingosine amidohydrolase 2B)
- PIGP (phosphatidylinositol glycan anchor biosynthesis class P)
- CD1E (CD1e molecule)
- B4GALT6 (beta-1,4-galactosyltransferase 6)
- PIGT (phosphatidylinositol glycan anchor biosynthesis class T)
- PIGO (phosphatidylinositol glycan anchor biosynthesis class O)
- B3GALT5 (beta-1,3-galactosyltransferase 5)
- NPC2 (NPC intracellular cholesterol transporter 2)
- PIGW (phosphatidylinositol glycan anchor biosynthesis class W)
- KLRB1 (killer cell lectin like receptor B1)
- CERS5 (ceramide synthase 5)
- CD1A (CD1a molecule)
- PIGK (phosphatidylinositol glycan anchor biosynthesis class K)
- SMPD3 (sphingomyelin phosphodiesterase 3)
- PIGA (phosphatidylinositol glycan anchor biosynthesis class A)
- PIGS (phosphatidylinositol glycan anchor biosynthesis class S)
- PIGZ (phosphatidylinositol glycan anchor biosynthesis class Z (Gwada blood group))
- PIGQ (phosphatidylinositol glycan anchor biosynthesis class Q)
- SMPD4 (sphingomyelin phosphodiesterase 4)
- UGCG (UDP-glucose ceramide glucosyltransferase)
- ABCA7 (ATP binding cassette subfamily A member 7)
- CD1B (CD1b molecule)
- GM2A (ganglioside GM2 activator)
- PIGU (phosphatidylinositol glycan anchor biosynthesis class U)
- GBGT1 (globoside alpha-1,3-N-acetylgalactosaminyltransferase 1 (FORS blood group))
- GALC (galactosylceramidase)
- GPAA1 (glycosylphosphatidylinositol anchor attachment 1)
- PIGX (phosphatidylinositol glycan anchor biosynthesis class X)
- PIGM (phosphatidylinositol glycan anchor biosynthesis class M)
- ENPP7 (ectonucleotide pyrophosphatase/phosphodiesterase 7)
- LCT (lactase)
- PIGN (phosphatidylinositol glycan anchor biosynthesis class N)
- ACER2 (alkaline ceramidase 2)
- CD1C (CD1c molecule)
- SMPD1 (sphingomyelin phosphodiesterase 1)
- CPTP (ceramide-1-phosphate transfer protein)
- GLB1 (galactosidase beta 1)
- GBA2 (glucosylceramidase beta 2)
- PIGB (phosphatidylinositol glycan anchor biosynthesis class B)
- CERS1 (ceramide synthase 1)
- PIGY (phosphatidylinositol glycan anchor biosynthesis class Y)
- PLEKHA8P1 (pleckstrin homology domain containing A8 pseudogene 1)
- GBA1 (glucosylceramidase beta 1)
- PIGL (phosphatidylinositol glycan anchor biosynthesis class L)
- PIGC (phosphatidylinositol glycan anchor biosynthesis class C)
